# GOBP_PROTEIN_TARGETING

Organism: Homo sapiens
Source: MSigDB 2026.2.Hs, GO biological process

protein targeting

Members (207):
ITGAM ZDHHC6 VPS51 OS9 GGA3 SEC61G ATG3 PEX19 HRAS AP1S3 MON1A HSPA5 YIF1B PEX5 VPS41 HOMER3 ATG14 M6PR ICMT KCNE1 ANKRD13C ZDHHC15 RPL11 PEX6 MICALL1
SMURF1 RTP4 CIB1 SSR2 NBR1 FYN POFUT3 GNPTG SPCS1 CHMP4B ZDHHC21 GOLPH3L AP4E1 PDZK1 VPS8 MAN1A1 ZDHHC18 RASSF9 MIEF1 SRP72 AP4B1 RTP5 TOMM20L CACNG2 HERPUD1
PEX16 RN7SL2 SRP19 HPS4 VPS52 ARL6 SIL1 ZDHHC24 SPCS3 HAP1 SQSTM1 LAMP2 PEX1 TRAK2 HACL1 VPS37C GCC2 BECN1 SEC61B NCOA4 NACA4P AQP11 RAB7A SEC63 TRAM1
CHM CDC37 RTP1 IGF2R GABARAP SRPRB ZDHHC3 NACA ZDHHC2 RN7SL1 CHMP4A GDI1 PAK1 ZDHHC4 PML GJD2-DT AP4S1 TRAM1L1 RTP3 ZFAND2A LAPTM5 PIK3R4 BHLHE40-AS1 TTC9-DT TAOK2
NLGN1 BAG6 SSR3 VPS4A CHP1 PIK3C3 ZFAND6 SRP68 SSR1 RABGEF1 SNX16 ZDHHC11 MON2 SEC62 INPP5K IRGM VPS53 CACNG3 TRAK1 ADORA1 LTBP2 ZDHHC22 SRP54 ZDHHC9 PIKFYVE
VPS37A SEC61A2 RTP2 WASH3P VPS54 ZDHHC7 ZDHHC11B RAB3IP SRP9 PRNP ITGB1BP1 ZDHHC12 TOMM20 NAGPA AKAP6 KCNB1 MTCL1 ZDHHC1 AP4M1 PRKCI SGTA SORL1 SPCS2 DMTN AKT2
SRPRA GOLGA7 STOM GBP5 ZFYVE16 VPS37B RABGGTB PEX12 HSPA8 MYO1C AP3D1 EDEM1 ANK3 UBL4A CHML ZDHHC23 LONP2 GET4 SCARB2 SSR4 NACA2 GOLGA7B GNPTAB ZDHHC14 MIEF2
KATNB1 TRAM2 GOLPH3 AP3M1 ZDHHC19 KIF13B USP17L2 NACAD ZDHHC20 SRP14 ITGB2 MON1B ERBB2 NCF1 SNAP25-AS1 C2CD5 VPS37D ENSG00000283175 CEMIP PARD3 GIPC1 HGS HPCA TCAF2 ZFAND2B
SEC61A1 RN7SL3 SGTB SDCBP TCAF1 CLU NEDD4

Exact source: GO:0006605
